Organism: Homo sapiens
Source: Enrichr library PhenGenI Association 2021
Set type: genes mapped to variants associated with a trait
Resource: https://www.ncbi.nlm.nih.gov/gap/phegeni

Genes (10):
- CA10 (carbonic anhydrase 10 (inactive))
- CCDC66 (coiled-coil domain containing 66)
- COL14A1 (collagen type XIV alpha 1 chain)
- EXOSC3P1 (exosome component 3 pseudogene 1)
- LY86-AS1 (LY86 antisense RNA 1)
- MIR1181 (microRNA 1181)
- MTBP (MDM2 binding protein)
- PDE4A (phosphodiesterase 4A)
- RNA5SP133 (RNA, 5S ribosomal pseudogene 133)
- RNA5SP490 (RNA, 5S ribosomal pseudogene 490)

Gene list: Gastritis
